microRNA set: Salmonella infection
Species: Mus musculus
Database: miEAA, KEGG mature

microRNAs (301):
mmu-let-7b-5p, mmu-let-7c-5p, mmu-let-7e-5p, mmu-let-7i-5p, mmu-miR-101a-3p, mmu-miR-103-3p, mmu-miR-105, mmu-miR-106a-5p, mmu-miR-106b-5p, mmu-miR-107-3p, mmu-miR-10a-5p, mmu-miR-10b-5p, mmu-miR-1187, mmu-miR-1188-5p, mmu-miR-1192, mmu-miR-1194, mmu-miR-1195, mmu-miR-1197-3p, mmu-miR-1198-5p, mmu-miR-1199-5p, mmu-miR-122-5p, mmu-miR-1224-5p, mmu-miR-124-3p, mmu-miR-1249-3p, mmu-miR-1251-5p,
mmu-miR-125a-3p, mmu-miR-125a-5p, mmu-miR-125b-5p, mmu-miR-1264-3p, mmu-miR-129-1-3p, mmu-miR-129-2-3p, mmu-miR-129-5p, mmu-miR-1306-5p, mmu-miR-132-3p, mmu-miR-133a-3p, mmu-miR-134-5p, mmu-miR-136-5p, mmu-miR-138-5p, mmu-miR-139-5p, mmu-miR-141-3p, mmu-miR-142a-3p, mmu-miR-143-3p, mmu-miR-144-3p, mmu-miR-146a-3p, mmu-miR-146a-5p, mmu-miR-146b-5p, mmu-miR-148a-3p, mmu-miR-148b-3p, mmu-miR-149-5p, mmu-miR-150-5p,
mmu-miR-152-3p, mmu-miR-155-5p, mmu-miR-15a-5p, mmu-miR-15b-5p, mmu-miR-16-5p, mmu-miR-17-5p, mmu-miR-181a-5p, mmu-miR-181b-5p, mmu-miR-182-5p, mmu-miR-185-5p, mmu-miR-187-3p, mmu-miR-188-3p, mmu-miR-1896, mmu-miR-1904, mmu-miR-1906, mmu-miR-1907, mmu-miR-190a-5p, mmu-miR-194-5p, mmu-miR-1946a, mmu-miR-1946b, mmu-miR-1954, mmu-miR-1955-3p, mmu-miR-195a-5p, mmu-miR-1960, mmu-miR-1969,
mmu-miR-1971, mmu-miR-1981-5p, mmu-miR-199a-3p, mmu-miR-19a-3p, mmu-miR-19b-3p, mmu-miR-1a-3p, mmu-miR-1b-5p, mmu-miR-200a-3p, mmu-miR-200b-3p, mmu-miR-200c-3p, mmu-miR-203-3p, mmu-miR-203-5p, mmu-miR-204-5p, mmu-miR-20a-5p, mmu-miR-20b-5p, mmu-miR-210-3p, mmu-miR-212-3p, mmu-miR-212-5p, mmu-miR-214-3p, mmu-miR-216a-5p, mmu-miR-216b-5p, mmu-miR-21a-5p, mmu-miR-22-3p, mmu-miR-223-3p, mmu-miR-23a-3p,
mmu-miR-23a-5p, mmu-miR-24-3p, mmu-miR-26a-5p, mmu-miR-26b-5p, mmu-miR-27a-3p, mmu-miR-290a-3p, mmu-miR-290a-5p, mmu-miR-291a-3p, mmu-miR-291b-3p, mmu-miR-292a-3p, mmu-miR-292a-5p, mmu-miR-294-3p, mmu-miR-295-3p, mmu-miR-296-3p, mmu-miR-297a-5p, mmu-miR-297b-3p, mmu-miR-297b-5p, mmu-miR-297c-5p, mmu-miR-298-5p, mmu-miR-29a-3p, mmu-miR-29b-1-5p, mmu-miR-29b-3p, mmu-miR-29c-3p, mmu-miR-300-3p, mmu-miR-301b-3p,
mmu-miR-302a-3p, mmu-miR-302b-3p, mmu-miR-302d-3p, mmu-miR-3057-3p, mmu-miR-3064-5p, mmu-miR-3065-5p, mmu-miR-3068-5p, mmu-miR-3069-5p, mmu-miR-3072-3p, mmu-miR-3075-5p, mmu-miR-3076-5p, mmu-miR-3077-3p, mmu-miR-3078-5p, mmu-miR-3079-5p, mmu-miR-3082-5p, mmu-miR-3085-3p, mmu-miR-3087-3p, mmu-miR-3089-5p, mmu-miR-3095-5p, mmu-miR-3097-3p, mmu-miR-3097-5p, mmu-miR-3098-3p, mmu-miR-3099-3p, mmu-miR-30e-5p, mmu-miR-31-5p,
mmu-miR-3105-3p, mmu-miR-3106-5p, mmu-miR-3109-3p, mmu-miR-3110-5p, mmu-miR-322-5p, mmu-miR-324-3p, mmu-miR-326-3p, mmu-miR-329-3p, mmu-miR-330-5p, mmu-miR-338-5p, mmu-miR-339-5p, mmu-miR-340-5p, mmu-miR-342-3p, mmu-miR-342-5p, mmu-miR-344d-3p, mmu-miR-344e-3p, mmu-miR-3470b, mmu-miR-3471, mmu-miR-3473a, mmu-miR-3473c, mmu-miR-3473d, mmu-miR-3475-3p, mmu-miR-34a-5p, mmu-miR-34b-5p, mmu-miR-34c-5p,
mmu-miR-351-5p, mmu-miR-3572-3p, mmu-miR-362-3p, mmu-miR-362-5p, mmu-miR-363-5p, mmu-miR-367-3p, mmu-miR-369-3p, mmu-miR-374b-5p, mmu-miR-376c-3p, mmu-miR-377-3p, mmu-miR-378a-3p, mmu-miR-381-3p, mmu-miR-410-3p, mmu-miR-410-5p, mmu-miR-425-5p, mmu-miR-429-3p, mmu-miR-433-3p, mmu-miR-434-3p, mmu-miR-448-3p, mmu-miR-449a-5p, mmu-miR-449b, mmu-miR-449c-5p, mmu-miR-450b-5p, mmu-miR-451a, mmu-miR-452-5p,
mmu-miR-463-5p, mmu-miR-465a-5p, mmu-miR-465b-5p, mmu-miR-465c-5p, mmu-miR-466a-3p, mmu-miR-466a-5p, mmu-miR-466b-3p, mmu-miR-466c-3p, mmu-miR-466d-3p, mmu-miR-466d-5p, mmu-miR-466e-3p, mmu-miR-466e-5p, mmu-miR-466f, mmu-miR-466f-3p, mmu-miR-466f-5p, mmu-miR-466g, mmu-miR-466h-3p, mmu-miR-466h-5p, mmu-miR-466i-3p, mmu-miR-466i-5p, mmu-miR-466j, mmu-miR-466k, mmu-miR-466l-3p, mmu-miR-466l-5p, mmu-miR-466m-3p,
mmu-miR-466m-5p, mmu-miR-466n-3p, mmu-miR-466n-5p, mmu-miR-466o-3p, mmu-miR-466p-3p, mmu-miR-466p-5p, mmu-miR-466q, mmu-miR-467a-5p, mmu-miR-467f, mmu-miR-467g, mmu-miR-489-3p, mmu-miR-491-5p, mmu-miR-495-3p, mmu-miR-497a-5p, mmu-miR-503-5p, mmu-miR-509-5p, mmu-miR-5101, mmu-miR-5104, mmu-miR-511-3p, mmu-miR-511-5p, mmu-miR-5114, mmu-miR-5119, mmu-miR-5124a, mmu-miR-5125, mmu-miR-5127,
mmu-miR-5133, mmu-miR-5135, mmu-miR-539-3p, mmu-miR-541-5p, mmu-miR-544-5p, mmu-miR-546, mmu-miR-5627-5p, mmu-miR-582-5p, mmu-miR-590-5p, mmu-miR-665-3p, mmu-miR-666-3p, mmu-miR-667-3p, mmu-miR-669c-3p, mmu-miR-669e-3p, mmu-miR-669f-3p, mmu-miR-669i, mmu-miR-669j, mmu-miR-669m-3p, mmu-miR-669m-5p, mmu-miR-673-3p, mmu-miR-674-5p, mmu-miR-675-3p, mmu-miR-680, mmu-miR-686, mmu-miR-690,
mmu-miR-7017-5p, mmu-miR-703, mmu-miR-706, mmu-miR-709, mmu-miR-717, mmu-miR-758-3p, mmu-miR-759, mmu-miR-761, mmu-miR-764-3p, mmu-miR-764-5p, mmu-miR-7a-1-3p, mmu-miR-7a-2-3p, mmu-miR-7a-5p, mmu-miR-7b-5p, mmu-miR-804, mmu-miR-871-5p, mmu-miR-876-5p, mmu-miR-877-5p, mmu-miR-882, mmu-miR-883a-3p, mmu-miR-883a-5p, mmu-miR-883b-3p, mmu-miR-9-5p, mmu-miR-92a-2-5p, mmu-miR-92a-3p,
mmu-miR-98-5p
